Organism: Homo sapiens
Source: Rat Genome Database disease ontology annotations
Evidence codes: IAGP association of genotype and phenotype

Genes annotated directly (1):
- SULT2B1 (sulfotransferase family 2B member 1): IAGP from OMIM; IAGP from ClinVar PMID:25741868; IAGP from ClinVar PMID:28492532; 1 more

Disease: autosomal recessive congenital ichthyosis 14
An autosomal recessive congenital ichthyosis that is characterized by lamellar ichthyosis, ectropion, eclabium and hyperkeratosis that has material basis in homozygous or compound heterozygous mutation in the SULT2B1 gene on chromosome 19q13.
Identifier: DOID:0080258
Synonyms: ARCI14; SULT2B1-RELATED CONDITION
Parent terms: is a autosomal recessive congenital ichthyosis
